CLU
Homo sapiens, miEAA, miRTarBase mature

microRNAs (68):
hsa-miR-3152-3p, hsa-miR-7855-5p, hsa-miR-6817-3p, hsa-miR-6846-5p, hsa-miR-3659, hsa-miR-25-5p, hsa-miR-3612, hsa-miR-3175, hsa-miR-6873-3p, hsa-miR-4706, hsa-miR-4661-3p, hsa-miR-6884-5p, hsa-miR-1237-5p, hsa-miR-7110-3p, hsa-miR-520a-5p, hsa-miR-518c-5p, hsa-miR-4749-5p, hsa-miR-6824-3p, hsa-miR-7109-5p, hsa-miR-485-5p, hsa-miR-6764-3p, hsa-miR-5586-3p, hsa-miR-6777-5p, hsa-miR-2861, hsa-miR-525-5p,
hsa-miR-21-5p, hsa-miR-6889-5p, hsa-miR-1286, hsa-miR-4488, hsa-miR-15a-5p, hsa-miR-17-5p, hsa-miR-6731-5p, hsa-miR-4259, hsa-miR-3191-5p, hsa-miR-1228-5p, hsa-miR-326, hsa-miR-6803-5p, hsa-miR-922, hsa-miR-4505, hsa-miR-195-5p, hsa-miR-6848-5p, hsa-miR-873-5p, hsa-miR-3678-3p, hsa-miR-4486, hsa-miR-2467-3p, hsa-miR-4697-5p, hsa-miR-424-5p, hsa-miR-18a-3p, hsa-miR-497-5p, hsa-miR-4722-5p,
hsa-miR-6751-5p, hsa-miR-4665-5p, hsa-miR-4731-5p, hsa-miR-571, hsa-miR-425-5p, hsa-miR-6838-5p, hsa-miR-330-5p, hsa-miR-15b-5p, hsa-miR-890, hsa-miR-4254, hsa-miR-1275, hsa-miR-5787, hsa-miR-16-5p, hsa-miR-4443, hsa-miR-650, hsa-miR-8085, hsa-miR-3116, hsa-miR-4781-5p
